Ochotona nubrica: curated Gene Ontology annotations
Source: UniProt-GOA
Evidence codes: ISS sequence or structural similarity

mitochondrial inner membrane (cellular component, GO:0005743)
- MT-CYB (Cytochrome b): located in, ISS
